Organism: Mus musculus
Source: Gene Ontology annotations
Aspect: biological process
Evidence codes: IMP mutant phenotype

Genes annotated directly (1):
- Rbpj (recombination signal binding protein for immunoglobulin kappa J region): involved in, IMP PMID:15466160

Further genes annotated to more specific terms (1):
- Dll1 (delta like canonical Notch ligand 1)

GO term: arterial endothelial cell fate commitment
The commitment of a cell to an arterial endothelial cell fate and its capacity to differentiate into an arterial endothelial cell.
Identifier: GO:0060844
Parent terms: is a blood vessel endothelial cell fate commitment; part of arterial endothelial cell differentiation
Child terms with annotated genes: Notch signaling pathway involved in arterial endothelial cell fate commitment (1)
